Disease: autosomal recessive nonsyndromic deafness 104
Species: Caenorhabditis elegans
Database: Alliance of Genome Resources disease annotations
Description: An autosomal recessive nonsyndromic deafness that has material basis in mutation in the FAM65B gene on chromosome 6p22.
Identifier: DOID:0110465
Synonyms: autosomal recessive deafness 104; DEAFNESS, AUTOSOMAL RECESSIVE 104; DFNB104
Parent terms: is a autosomal recessive nonsyndromic deafness
Evidence codes: IEA electronic annotation

Associated genes (1):
- Y37A1A.4 (FAM65 N-terminal domain-containing protein): implicated via orthology, IEA based on RIPOR2 (Hsa)
